# heme oxygenase (decyclizing) activity

Organism: Xenopus tropicalis
Source: Gene Ontology annotations
Aspect: molecular function
Evidence codes: IBA biological aspect of ancestor; IEA electronic annotation

Catalysis of the reaction: heme b + 3 O2 + 3 reduced [NADPH-hemoprotein reductase] = biliverdin + CO + Fe2+ + H+ + 3 H2O + 3 oxidized [NADPH-hemoprotein reductase].

Genes annotated directly (2):
- hmox2 (heme oxygenase 2): enables, IEA; IBA
- hmox1 (heme oxygenase 1): enables, IEA; IBA

Identifier: GO:0004392
Synonyms: haem oxygenase (decyclizing) activity
Parent terms: is a oxidoreductase activity, acting on paired donors, with incorporation or reduction of molecular oxygen, reduced flavin or flavoprotein as one donor, and incorporation of one atom of oxygen
